Organism: Mus musculus (genes given as human orthologs)
Source: Harmonizome dataset MPO Gene-Phenotype Associations
Set type: phenotype
Association: gene-phenotype associations from phenotyping studies of knockout mice
Measurement: association by various assays depending on phenotype

Genes (14):
GATA4, VCAN, TBX2, SOX4, SSR1, HHEX, PKD1, HSPG2, FOXP1, TLL1, FGFR2, BMP10, RXRA, ALDH1A2

Gene set: abnormal conotruncal ridge morphology
any structural anomaly of the pair of spiral mesenchymal swellings in the primordial ventricular outflow tract, that eventually fuse to form the conotruncal septum, dividing the subvalvular outflow tract and contributing to the membranous interventricular septum (Mammalian Phenotype Ontology, MP_0010585)
Link: http://www.informatics.jax.org/searches/Phat.cgi?id=MP:0010585
